Compound: Kinome_81
Species: Homo sapiens
Database: DSigDB
Evidence: kinase inhibitor profiling, Roche panel

Targets (1):
- CLK4 (CDC like kinase 4): Ki 7.94328 nM
